Relations of Homo sapiens MAGEA3 in curated interaction databases, through Pathway Commons

MAGEA3 interacts with ACAD11 (BioGRID) [PMID 33961781]; ACOT7 (IntAct/BioGRID) [PMID 32296183]; ACTB (BioGRID) [PMID 31267705]; ACTC1 (BioGRID) [PMID 31267705]; ACTG1 (BioGRID) [PMID 31267705]; AIFM1 (BioGRID) [PMID 31267705]; ALB (BioGRID) [PMID 31267705]; ATAD3B (BioGRID) [PMID 31267705]; ATAD3C (BioGRID) [PMID 31267705]; ATP5F1A (BioGRID) [PMID 31267705]; BCL7B (IntAct/BioGRID) [PMID 32296183]; BPTF (BioGRID) [PMID 33961781]; C17orf49 (IntAct/BioGRID) [PMID 32296183, 33961781]; C1orf21 (BioGRID) [PMID 33961781]; CALM1 (BioGRID) [PMID 31267705]; CALM2 (BioGRID) [PMID 31267705]; CALM3 (BioGRID) [PMID 31267705]; CAMK2D (BioGRID) [PMID 31267705]; CAPNS1 (BioGRID) [PMID 31267705]; CASP12 (BioGRID) [PMID 12097332]; CCAR2 (BioGRID) [PMID 31267705]; CCT8 (BioGRID) [PMID 31267705]; CENPF (BioGRID) [PMID 33961781]; CEP131 (BioGRID) [PMID 33961781]; CHD4 (BioGRID) [PMID 33961781].
MAGEA3 interacts with CINP (IntAct/BioGRID) [PMID 32296183]; CLPX (BioGRID) [PMID 31267705]; CNTN1 (BioGRID) [PMID 33961781]; CPNE1 (BioGRID) [PMID 31267705]; DCAF12 (BioGRID) [PMID 31267705]; DCAF5 (BioGRID) [PMID 31267705, 33961781]; DCD (BioGRID) [PMID 31267705]; DDB1 (BioGRID) [PMID 31267705]; DDX5 (BioGRID) [PMID 31267705]; DHX9 (BioGRID) [PMID 31267705]; DNM1L (IntAct/DIP/BioGRID) [PMID 18330356]; DSG1 (BioGRID) [PMID 31267705]; EEF1A1 (BioGRID) [PMID 31267705]; EEF1A2 (BioGRID) [PMID 31267705]; EFEMP1 (BioGRID) [PMID 31267705]; EFR3A (BioGRID) [PMID 33961781]; ENOX2 (BioGRID) [PMID 32296183]; EPM2AIP1 (BioGRID) [PMID 31267705]; EXOC5 (IntAct/BioGRID) [PMID 32296183]; FBLN5 (BioGRID) [PMID 31267705]; FLG2 (BioGRID) [PMID 31267705]; GATAD2B (BioGRID) [PMID 33961781]; GRB10 (BioGRID) [PMID 33961781]; GRTP1 (BioGRID) [PMID 33961781]; GTF2I (BioGRID) [PMID 31267705].
MAGEA3 interacts with HDAC1 (BioGRID) [PMID 31267705]; HK1 (BioGRID) [PMID 31267705]; HK2 (BioGRID) [PMID 31267705]; HLA-DRB1 (BioGRID) [PMID 12393675]; HMGXB4 (BioGRID) [PMID 33961781]; HNRNPH1 (BioGRID) [PMID 31267705]; HNRNPH2 (BioGRID) [PMID 31267705]; HNRNPM (BioGRID) [PMID 31267705]; HNRNPU (BioGRID) [PMID 31267705]; HSP90AB1 (BioGRID) [PMID 31267705]; HSPA1A (BioGRID) [PMID 31267705]; HSPA1B (BioGRID) [PMID 31267705]; HSPA7 (BioGRID) [PMID 31267705]; HSPD1 (BioGRID) [PMID 31267705]; HTT (IntAct/BioGRID) [PMID 9700202, 32814053]; INPP5A (BioGRID) [PMID 33961781]; IPO5 (BioGRID) [PMID 31267705]; IQSEC1 (IntAct/BioGRID) [PMID 32296183]; KIF27 (IntAct/BioGRID) [PMID 32296183]; KIF5A (BioGRID) [PMID 31267705]; KIF5C (BioGRID) [PMID 31267705]; KPNB1 (BioGRID) [PMID 31267705]; KRT1 (BioGRID) [PMID 31267705]; KRT9 (BioGRID) [PMID 31267705]; LONP1 (BioGRID) [PMID 31267705].
MAGEA3 interacts with LRPPRC (BioGRID) [PMID 31267705]; LSM2 (IntAct/BioGRID) [PMID 32296183]; MAGEA2 (BioGRID) [PMID 33961781]; MAGEA2B (BioGRID) [PMID 33961781]; MAGEA6 (BioGRID) [PMID 31267705, 33961781]; MAGEA8 (BioGRID) [PMID 31267705]; MAGEB4 (BioGRID) [PMID 28401488]; MAP7D2 (BioGRID) [PMID 31267705]; MBD3 (BioGRID) [PMID 33961781]; MICU2 (BioGRID) [PMID 33961781]; MYLK2 (BioGRID) [PMID 31267705]; NDUFAF4 (BioGRID) [PMID 31267705]; PACSIN3 (BioGRID) [PMID 33961781]; PALM3 (BioGRID) [PMID 33961781]; PCYT1A (IntAct/BioGRID) [PMID 32296183]; PHKB (BioGRID) [PMID 31267705]; POLA1 (BioGRID) [PMID 33961781]; POLA2 (BioGRID) [PMID 33961781]; POLDIP3 (BioGRID) [PMID 31267705]; PPFIBP1 (BioGRID) [PMID 31267705]; PPM1B (BioGRID) [PMID 31267705]; PPP1R13L (BioGRID) [PMID 31267705]; PPP3CA (BioGRID) [PMID 31267705]; PPP3CB (BioGRID) [PMID 31267705]; PRDX1 (BioGRID) [PMID 31267705].
MAGEA3 interacts with PSMB5 (BioGRID) [PMID 31267705]; PSMC1 (BioGRID) [PMID 31267705]; PSMD1 (BioGRID) [PMID 31267705]; PSMD12 (BioGRID) [PMID 31267705]; PSMD3 (BioGRID) [PMID 31267705]; PUM1 (BioGRID) [PMID 31267705]; RALB (BioGRID) [PMID 33961781]; RANBP2 (BioGRID) [PMID 31267705]; RAP1A (BioGRID) [PMID 33961781]; RBSN (BioGRID) [PMID 31267705]; RCN2 (BioGRID) [PMID 31267705]; RPS5 (BioGRID) [PMID 31267705]; RUSC1 (IntAct/BioGRID) [PMID 32296183]; RUVBL2 (BioGRID) [PMID 31267705]; S100A9 (IntAct/BioGRID) [PMID 32296183]; SCCPDH (BioGRID) [PMID 33961781]; SMARCA1 (BioGRID) [PMID 33961781]; SMARCA5 (BioGRID) [PMID 33961781]; SNW1 (BioGRID) [PMID 31267705]; SRC (BioGRID) [PMID 33961781]; STAMBPL1 (IntAct/BioGRID) [PMID 32296183, 33961781]; STAT1 (BioGRID) [PMID 30588194]; TDRP (BioGRID) [PMID 31267705]; TLN1 (BioGRID) [PMID 31267705]; TRAP1 (BioGRID) [PMID 31267705].
MAGEA3 interacts with TRIM28 (IntAct/BioGRID) [PMID 20864041, 21277283, 28394358, 31267705]; TUBA1C (BioGRID) [PMID 31267705]; TUBB (BioGRID) [PMID 31267705]; UBA3 (BioGRID) [PMID 31267705]; UBB (BioGRID) [PMID 31267705]; UBC (BioGRID) [PMID 31267705]; UBE3C (BioGRID) [PMID 31267705]; VCP (BioGRID) [PMID 31267705]; VPS35 (BioGRID) [PMID 31267705]; VPS45 (BioGRID) [PMID 31267705]; WDR1 (BioGRID) [PMID 31267705]; YTHDF2 (BioGRID) [PMID 31267705]; YTHDF3 (BioGRID) [PMID 31267705].